mmu-miR-7047-5p
Mus musculus, DIANA-TarBase v9

Targets supported by HITS-CLIP (2):
Mideas, Rpa2
